pathological gambling
Caenorhabditis elegans, Alliance of Genome Resources disease annotations

An impulse control disorder that involves the uncontrollable impulse to gamble, irrespective of the interference the behaviour has on the individual's life.

Identifier: DOID:12399
Synonyms: compulsive gambling; gambling; pathologic gambling
Parent terms: is a impulse control disorder
Evidence codes: IEA electronic annotation

Associated genes (1):
- ser-1 (G-protein coupled receptors family 1 profile domain-containing protein): implicated via orthology, IEA based on HTR2A (Hsa)
